Organism: Homo sapiens
Source: Probes & Drugs

Targets (4):
- CYP2C8 (cytochrome P450 family 2 subfamily C member 8): biochemical pActivity 4.12
- CYP3A4 (cytochrome P450 family 3 subfamily A member 4): biochemical pActivity 4.34
- CYP3A5 (cytochrome P450 family 3 subfamily A member 5): biochemical pActivity 4.34
- DPP4 (dipeptidyl peptidase 4): inhibitor; biochemical pActivity 8.38

Compound: COFROGLIPTIN
